Organism: Danio rerio
Source: FishEnrichr library GO Biological Process GeneRIF Predicted zscore
Set type: genes predicted for the term from their co-expression with genes already linked to it

Genes (57):
- actl6a (actin like 6A)
- atp1a2a (ATPase Na+/K+ transporting subunit alpha 2a)
- atp2a1 (ATPase sarcoplasmic/endoplasmic reticulum Ca2+ transporting 1)
- bdnf (brain derived neurotrophic factor)
- bmp7a (bone morphogenetic protein 7a)
- canx (calnexin)
- cap2 (cyclase associated actin cytoskeleton regulatory protein 2)
- cav3 (caveolin 3)
- cavin4b (caveolae associated protein 4b)
- cbfb (core-binding factor subunit beta)
- chrnd (cholinergic receptor nicotinic delta subunit)
- dlx4b (distal-less homeobox 4b)
- dlx5a (distal-less homeobox 5a)
- dlx6a (distal-less homeobox 6a)
- dmrta2 (DMRT like family A2)
- ebf2 (EBF transcription factor 2)
- egfl6 (EGF like domain multiple 6)
- fgf4 (fibroblast growth factor 4)
- foxo6a (forkhead box O6 a)
- gnb1a (G protein subunit beta 1a)
- haus3 (HAUS augmin like complex subunit 3)
- hs2st1a (heparan sulfate 2-O-sulfotransferase 1a)
- hsp70.3 (heat shock cognate 70-kd protein, tandem duplicate 3)
- id4 (inhibitor of DNA binding 4)
- ldb3a (LIM domain binding 3a)
- mdm2 (MDM2 proto-oncogene)
- mef2ca (myocyte enhancer factor 2ca)
- msi2b (musashi RNA-binding protein 2b)
- mybpc1 (myosin binding protein C1)
- mybpc2b (myosin binding protein Cb)
- myf6 (myogenic factor 6)
- mylpfa (myosin light chain, phosphorylatable, fast skeletal muscle a)
- ngs (notochord granular surface)
- nhsl1b (NHS-like 1b)
- nkx3-2 (NK3 homeobox 2)
- nme2b.2 (NME/NM23 nucleoside diphosphate kinase 2b, tandem duplicate 2)
- npr2 (natriuretic peptide receptor 2)
- ntn5 (netrin 5)
- pax3b (paired box 3b)
- pdcd4b (programmed cell death 4b)
- pdlim7 (PDZ and LIM domain 7)
- pth1b (parathyroid hormone 1b)
- rapsn (receptor-associated protein of the synapse, 43kD)
- rbm24b (RNA binding motif protein 24b)
- robo3 (roundabout, axon guidance receptor, homolog 3 (Drosophila))
- rrm2b (ribonucleotide reductase M2 b)
- rtn4b (reticulon 4b)
- sgca (sarcoglycan, alpha)
- smyd1b (SET and MYND domain containing 1b)
- smyhc1 (slow myosin heavy chain 1)
- sox4b (SRY-box transcription factor 4b)
- spon1b (spondin 1b)
- stac3 (SH3 and cysteine rich domain 3)
- tefa (TEF transcription factor, PAR bZIP family member a)
- tmod4 (tropomodulin 4 (muscle))
- tnnt3a (troponin T type 3a (skeletal, fast))
- vgll2a (vestigial-like family member 2a)

Gene list: cellular response to heat (GO:0034605)
